# POU5F1 (POU class 5 homeobox 1) (part 1 of 9)

Organism: Homo sapiens
Source: GTRD 20.06
Method: at least one ChIP-seq meta-cluster of the factor in the promoter, -1000 to +100 bp from the transcription start site

Bound genes (25325):
CCDC154 DONSON EFS ZNF286A HDIP1 VPS37B STAC AC119427.1 SPMAP2L PRDM4-AS1 ADRA2B LRCOL1 ENSG00000278966 TMC2 NOG TIGAR DHCR7 IGDCC3 RN7SL691P SNORA63C GDF15 MED10 ENSG00000264066 KRTAP5-11 AC010768.2
AP1S2 CSPG4 ZKSCAN1 ENSG00000230337 GPR27 WDR86 AC005342.1 AC009720.1 ENSG00000279075 AC138904.3 MIR600HG ENSG00000271149 ENSG00000263963 LOC780529 NPPC MSANTD4 SDC1 MRPS14 DCAF17 UBE2S PLIN2 ERVFRD-1 HSD11B1-AS1 LINC02268 ENSG00000249284
EPS15 ENSG00000283368 ELOBP4 PPID RXFP1 FAM222A-AS1 AP007216.1 RNU6-1168P LOC124905119 BMP8B ACAA1 RPS2P36 MIR7156 EML4 DEPDC1-AS2 ENSG00000232855 CERCAM HRH2 AC243829.2 NDUFV2 MPLKIP ENSG00000267002 ENSG00000278200 PLCD4 C17orf113
AC001226.1 HLA-DOA ENSG00000235010 MDH2 GGCTP1 EGFL6 AC105105.1 AL589642.2 ZNF528 AL356488.2 MT1F PHLDB1 WNT7A RPL21P64 ALDH1L1 LINC01250 VIM-AS1 ENSG00000279296 SOX2 FABP12P1 CACNA2D3 COA7 IRF7 NOP58 ARHGAP36
HPS4 MALT1-AS1 RASL11B RNU6-1089P RN7SKP6 ENSG00000232595 RNU5F-2P P2RX2 ELOVL7 RUSF1-DT ASPH MKX MTND4LP1 AC130710.1 GMFB PSCA CDCP1 ENSG00000237126 IGFBP3 ATP6AP1 RPP38 SLC25A45 ENSG00000186448 KIAA1614 SLC36A3
RPH3A EPM2A KRT19P2 BCAN-AS2 DDX1 PRR23E DNAL1 PLCXD2 AL513211.1 PHF23 TAFA4 POPDC1-AS1 RBM14 RNA5SP345 ENSG00000259354 RAET1L MIR4715 AL583810.1 DAAM2-AS1 CHRAC1 ZNF652-AS1 PKP4 ENDOV PIK3C3 PRELID1P1
CD151 SRM LINC01414 AC087500.2 HOXD12 TUBG1P MIR4512 BLOC1S3 DNAJB5 ERCC6L APRT C2CD4C RGS9 ENSG00000218143 AKAP1 EIF4G3 PTPN5 TMEM263 RNASEK NOCT ARHGEF39 TMEM177 PARGP1 POFUT2 TPM3
ENSG00000150526 COPS8 TGFBI TSPAN7 CHL1 FAR2 SEC24D TFE3 SELENOV KLHL31 LINC00886 SSH1 HAP1 STK40 NBPF25P BUB1 SSBP3P5 MCL1 TRBJ2-5 SOD3 ZC3H15 PDLIM7 UEVLD ENSG00000235786 AC015909.4
AP003306.1 ZBED3-AS1 BCRP8 RPS8P8 NCKAP1L AC091588.1 KIAA1755 ARHGAP40 GOLGA3 THEMIS2 ENSG00000259054 ENSG00000260450 AC099508.1 GNPAT ENSG00000215286 SNRNP40 AC008443.4 MYEF2 ENSG00000256827 ENSG00000272523 ENSG00000256725 ERICH6 NR2C2 ENSG00000277447 MGST3
RNU1-94P KPNA4 GABARAPL1 TPI1P2 DUSP10 ZNF277 ABAT VAMP3 ODAD4 AL358781.1 MYMK ENSG00000253954 KCNK4 AC098614.1 MIR4492 AC026202.3 CLCF1 SIRPG AC108868.2 SPIRE1 LINC02098 MBIP KRTAP13-3 BOC RIOX2
ANKS1A SDSL PCDHGC3 AC004257.1 DPY19L2P2 FAM86C1P RNU6ATAC33P RETSAT TTYH2 ENSG00000267036 ENSG00000255864 CLEC12A NEGR1 DHRS1 ZNF19 ENSG00000235189 LINC02069 ORC1 MAD2L1 DPP8 ENSG00000203804 RASSF1-AS1 RHEB AC011455.1 ENSG00000255921
LINC01143 ZFYVE9 AL356859.1 KIF3B FILIP1L ENSG00000236216 ENSG00000224786 PRRG1 IPO9 C1orf74 TMEM179B TRAJ47 PKNOX2 NUDT13 LOC100419761 ENSG00000257433 ELOVL5 AL159169.3 STAMBP MIR4505 MRTFB LSP1 NT5C2 GCHFR ST3GAL2
AFMID PIGA RBM39 LOC101927511 ENSG00000224896 NCAPG2 ST6GALNAC6 MIR609 SLC12A5-AS1 SPATA31F3 AL118558.3 PLEKHA7 LOC124900431 ENSG00000238001 ANKRD20A5P ENSG00000260281 GRTP1 ENSG00000215452 MIR4719 FOXA3 NIFKP8 INTS6-AS1 CCER1 NOP14 ENSG00000253528
CPED1 SLC25A37 AL392172.1 HNF1A CHIC1 DPH6-DT TMEM92 GOLGA7B LOC100422020 CCDC177 FAM107A DDX59 RPS20P9 TSPAN2 MAP4K4 LURAP1L-AS1 ENSG00000224367 EMC7 AC087588.2 GMPR2 C9orf85 NDUFB4P2 ZNF321P AC061975.7 ENSG00000255093
CDIPTOSP UBXN2B VASP EXOSC4 AP000347.2 FLYWCH1 ZNF543 PPP1R9A LAMTOR3 FOXP3 ABCD3 NBPF14 ATP1A1 GALC ENSG00000236596 EFNA3 ENSG00000259585 TIGD4 AIFM1 UBXN1 ELAVL2 TRAJ16 AC010761.5 H2BC21 PFKFB2
PRDX1 CFAP45 ENSG00000279259 NOS1AP ENSG00000224448 ENSG00000250061 PDPK1 FAM53A OLFM3 AC128709.1 ING2 F11 BIN3 AC007036.2 AL049796.1 KRTAP3-1 PAFAH2 KCNK10 RPUSD4 AC026803.2 ACOT7 TMEM80 ENSG00000205424 TRAPPC9 AL137009.1
GPS2 TRIM16L AC007405.3 MEDAG RNU1-155P MRPL47 GHR SYTL1 POLR2D SPRTN ODF2L MIR450A2 ACTR3 ENSG00000257582 MAP4K1 ENSG00000229694 ADAM20P1 TBC1D1 BKGD LINC00841 SLC25A11 ANXA7 ENSG00000271042 RN7SL792P SLC29A4
ENSG00000256826 EID2B DYNC2I1 ENSG00000253618 SHB ETS2 RPS2 OSBPL5 RN7SL726P PRMT3 ARPIN DNAJA3 KRT5 AC073578.2 AL353651.1 PTBP1 AL139246.4 FGFR1OP2 ARF4 FAM171A1 EPS15L1 ENSG00000248159 F10-AS1 TSC22D2 ZBTB33
ZBTB12 AC006450.1 SC5D CCAR1 FOXL1 ENSG00000225981 TOX HDAC3 BRPF3 ENSG00000199719 MT-TA GALNT18 ENSG00000259250 RDH14 ENSG00000223935 CLEC4A THUMPD3-AS1 KLHDC9 RNU7-35P ENSG00000227543 AP001893.3 PCDHGB3 TIMM8A CP NEK5
SETD3 ENSG00000273736 ENSG00000254973 ZZZ3 AP4S1 ENSG00000253460 LINC02433 ENSG00000256552 IL10RB CYP11A1 ENSG00000251108 TNK1 ENSG00000260608 AC004917.1 MCM5 ARRDC1 IL40 ENSG00000263146 PIP5K1B TOMM40L CHRNG ENSG00000149557 KAT7 PLK4 AC092139.1
DBP ENSG00000259775 FBN1-DT THY1 TMEM50B NBPF11 AC087565.1 CHTF8 MDH1 MTND2P7 AC118755.1 BCKDK AP000474.1 NUP42 LRRK1 CDC42BPG ENSG00000265428 ENSG00000248161 ENSG00000268400 LINC03107 MGAT3 QSOX1 CPA5 ITPRID1 LINC02070
AP004609.3 CFAP69 SPATA17 ENSG00000273004 ZNF503 MIR1265 ENSG00000259433 IGF2 FHAD1 UCK1 AKTIP NOTCH4 KLHL18 ENSG00000283251 MAPKAPK3 RARS2 ADNP ENSG00000237980 LIFR-AS1 SLC15A1 AMZ2 ENSG00000280196 PCBD2 ARMS2 HACL2
AL360012.1 HAUS8 BMP2K-DT CEP97 SUN2 ALMS1 RNU6-417P FDFT1 ENSG00000273628 AL138900.1 ENSG00000233825 MIR6830 ENSG00000260475 ANO8 LRP11-AS1 PEX7 DAAM2 Z97653.1 CCDC102A ERG ZNF182 POLQ FOXO4 ENSG00000278734 ENSG00000227370
NCOA5 VWCE ENSG00000241622 LIN28A ENSG00000241990 DIRAS2 ENSG00000270605 AQP11 NUMA1 SCOC CELSR2 MYCBP2 CFAP97D1 RN7SL14P MIR6072 GLIPR1L1 ENSG00000267852 PRSS8 LINC02217 RNA5SP461 HSPA9 ENSG00000259319 LYSMD4 ENSG00000246263 HLA-DMA
ACSF3 NUCKS1 OXT WIPF2 PNPT1 SKOR2 LINC01845 NEUROG2 DRGX TTC39C CREB3 ENSG00000280247 DNAJB6P5 ENSG00000267986 RNU6-442P KIF5B TRPM8 FAF1 SLC29A1 MIGA1 CATSPERZ AC010542.2 RNVU1-1 ZMYM1 POLG
AC027801.1 PSMB8 PPP1R14B SAXO5 SERPINB8 PRKAR1B ENSG00000254553 GAS6 TRAPPC10 CNNM3 ENSG00000258425 ZMYM6 ENSG00000253720 MPEG1 RPS6KC1 PPP1R3C CMKLR1 MAGOH-DT ACP3 ENSG00000273345 AC004080.2 YJU2 ZDHHC8 AC117944.1 COMMD1
AC010319.5 AL133467.2 ENSG00000277498 WAPL-DT SLC25A3 NIBAN3 MGAT4B FLRT3 ENSG00000215127 COPRS BCAP31 LINC01097 ITGB1BP2 RNU7-164P EIF5B DHPS CIAPIN1 ATP6V0E2-AS1 APLN PER3 ENSG00000267110 TULP4 ENSG00000270682 HNRNPUL2 GJA4
P2RX1 NQO2 GNAI2 DOCK8 AC233992.3 P3H3 LACC1 COL21A1 SPI1 ENSG00000235035 UBE2D3 PTRHD1 ITGAV MIR4520-2 LINC01583 GPR12 TSPO SIDT2 ENSG00000257355 MED22 FEM1B LMNB1 ENSG00000257545 LY6G5C STIM1
AC129492.2 HS3ST3B1 GAD2 SSBP4 TIGD3 MCPH1-DT SLC51A TUFT1 PANK3 ADAMTS9 ADARB1 LINC00484 DXO NME4 DACH2 MDN1 KHDRBS3 NBEAL1 MPPE1 FKBP2 ZBED8L RGS19 DMRTA2 ABHD14A PABIR2
UBE2M ENSG00000250938 AP000781.1 ENSG00000237000 SYNPO HOXD11 RPTOR RASA2 IRF8 FAM9C LINC02619 HECA MROH6 LOC651644 ENSG00000259251 LRRC2 PARM1 U2AF2 STXBP5 LOC101927793 ENSG00000251187 ENSG00000179967 SFPQ ENSG00000270861 AP001469.3
PHOX2A CPLX1 AC012313.9 SLC16A14 FUBP3 ACTG1P15 RAB11B RC3H2 PTPRZ1 MT-ND4 KLHL14 SLC7A8 ENSG00000249786 ECI1 IL20RA ENSG00000254915 LINC01553 ZNF649 DNAAF4 MIR378A GSG1L LOC124900400 IL22 AL358394.1 AC010632.1
MRPS16P3 POU3F4 SLC16A1 ZC3H3 TRIM31-AS1 C17orf58 RN7SL223P ENSG00000281769 AC009034.1 KIAA0408 JOSD2 ENSG00000255400 GNAS-AS1 MAPRE2 CCPG1 GBP1P1 GUSBP5 VMA12 ENSG00000257514 CFB SEC61B ZNF607 DNAI2 ENSG00000175741 FOXO1B
TTI1 ENSG00000280251 HNRNPLP1 MIR181C KANSL1 TMEM183BP ENSG00000259019 HNRNPLL SERPINH1 GPNMB FAM222B KRT18P26 GPRC5D-AS1 SPTLC1 ENSG00000252850 FAM111B TBPL2 SLFN5 SSB LINC02202 ENSG00000258773 KIF1A LIN7A GGA2 NTS
AC012358.3 ENSG00000235044 ANKRD26 ENSG00000230500 RFFL ADCYAP1 MT-CYB SNORA11B ZNF503-AS1 TMPO WDR88 RNU6-247P ENSG00000276107 P3H4 N4BP3 CDKN1B ENSG00000230626 ENSG00000227952 ENSG00000196741 IGHV3-15 TCIRG1 PCYT1B STYK1 POU5F1 RUBCNL
NR2F1 LINC01327 BNC1 GABRG1 TRIM3 AC034187.1 SYCP2 TXNRD1-AS1 ENSG00000227110 MSRA RNASEH1-DT JHY LINC02790 AC003009.1 SLC26A2 AC120498.8 ENSG00000276089 ENSG00000260037 E4F1 MBOAT1 YBX1P7 ENSG00000258212 RPL10A ZNF628 DKKL1
TMEM161A CCNA1 GINS3 ENSG00000267760 HAAO CCM2L ENSG00000257129 TM9SF4 ENSG00000235338 RNU7-194P KARS1 ENSG00000256969 ENSG00000214204 SLCO1B3 ATP6AP1-DT BLTP2 ABCB6 MRPS18B POLR2J4 VPS41 AC005740.4 RLF RN7SL570P POGLUT2 AC005774.2
LAMTOR5-AS1 PRKAA2 TDRD1 AC073389.1 ATP6V0B LINC01716 MTREX GRK2 SARM1 KNTC1 PLEKHM3 RPS10-NUDT3 ENSG00000229435 DNAI3 NLRP1 TTLL13 USP30 IDS ENSG00000233933 TCEA3 SOCS3-DT PHYHD1 CENPA ENSG00000229759 MOCS1
ZMAT3 HOXA7 ENSG00000215586 MT-TQ MIR7973-2 PLEKHG4B ENSG00000249085 PEX14 GTF2H3 MIR6775 ADCY2 RPL21P106 ITGAE RNU6-74P PGAM5 ENSG00000271888 B4GALT3 SNORD14C TRIP12 ABHD18 ENSG00000231996 AL807761.3 CCDC42 TMEM198B TSGA10IP
XKR9 CIMIP2A AC025580.3 PTPN13 AC020659.2 PRSS27 TBL2 SH3BGRL RDM1P5 TMEM134 TMEM248 PCGF5 AC130456.4 KLHDC8B GALNT14 LINC00933 ATG4D RAD51-AS1 ZNF383 NPTX2 PLEKHG6 GJB6 VPS36 RNA5SP203 ATP10A
XRCC5 TMEM117 MED18 ENSG00000279813 PTGES2 MON2 AURKB DLEC1 ATP9A ENSG00000253799 ENSG00000218586 SNX12 LOC101060021 RPLP1P13 AL139022.2 MLKL CXCR4 NPM1 GNL2 RNU6-1291P FCSK ENSG00000256098 AL512785.1 DNAL4 CD46
RN7SL297P LOC105373974 ENSG00000224066 SYS1-DBNDD2 ZFP82 NCBP3 CTDSP2 CLBA1 ST13P12 CLDN6 CDK11A LINC02936 ENSG00000274310 SF3B3 FAM174A CDCA3 RAB11FIP1 SDHAP4 OR5G5P RBM26-AS1 EFEMP1 LOC124900222 GMDS-DT AL356489.2 LINC01201
MEPCE CSRP1 ZNF639 GATAD2B CASC3 ASIC2 ENSG00000228776 KLHL32 THAP6 PITPNM1 SNX2 LARP1B ZCCHC12 WDHD1 CLK1 ENSG00000115239 GTF3C2-AS1 MATCAP1 DRD3 NEFHP1 ENSG00000236888 MIR6854 ENTREP1 LAYN ZNF670-ZNF695
VTRNA2-1 LOC100130268 LINC01623 AC131157.1 MTND6P33 MKS1 ENSG00000260742 ENSG00000213352 ARL6IP6 TM7SF2 AC108134.3 BANK1 MAK16 TRBV4-2 CAMK2A SERTAD3-AS1 SMIM22 ENSG00000233613 AC004817.1 RNU6-1083P KCNV1 GMPR SPMIP4 LAT2 ENSG00000282381
NPR3 SQOR ENSG00000250519 MPP3 KIZ-AS1 CDKN2B UNC5A CLDND1-AS1 RPL31P44 ENSG00000226370 KLF2-DT POLR3G ENSG00000238041 SEC31A SLC17A8 ENSG00000253879 CCDC170 CLDN7 PON3 HOXA13 KCTD18 ENSG00000259635 NRL ZCCHC18 MIR3122
RIMS2 AP003068.1 PRCP LINC01679 SH3PXD2A-AS1 CNOT10 SCEL MACO1 OR10U1P TRPC4 PLD2 NT5E ENSG00000241146 ACTR5 CFAP20 ENSG00000242948 AC026770.1 FXYD5 WASHC4 ATP8B4 GJC2 CCDC149 POLL ENSG00000268790 AC022150.1
PANX3 MIR6819 IDE STXBP3 CCNT1 OR5P1P MT-TL2 SFXN1 EXD2 ENSG00000220412 CFTR NKX2-6 PRSS22 ENSG00000273217 HEY1 MGMT LSM12 IL1RAPL1 PKD1 AC068418.1 FOXF1 TAF5L EPHX1 FNDC5 ENSG00000251461
ARHGAP12 MTSS2 WDR4 OTOGL ENSG00000255872 LINC02569 LOC105374328 ZBTB35 EIF1AD IFT74-AS1 SPATA7 LINC00200 PSENEN GLI3 EMC6 RAB11FIP5 VRK3 ACVR2A OR5P4P ENSG00000223473 DISC1 RNF19B GSR CTAGE7P DACT3
INTS5 TAF10 TAOK2 LOC100287290 RN7SKP112 ZCCHC14 ANKRD11-AS3 FAM174B OR5F2P AC015909.3 ENSG00000242073 LOC100419046 ENSG00000279541 ENSG00000237753 YARS1 RNU6ATAC24P TRIM32 KRR1 ENSG00000250576 ENSG00000242136 VDAC2 FBXW11 PRMT2 CPNE3 CDADC1
USP8P1 MIR3683 IFT25 TOM1L2 MBTPS2 ENSG00000188223 HSPA8P15 PEX11A SNTB2 NHERF2 ENSG00000212978 MOCOS LOC105371083 LRRC7 AC017015.2 ENSG00000255286 LINC01460 SHISA3 AL512380.2 SLC25A24 RNU6-263P ENSG00000266673 AC027018.1 ENSG00000278045 VDAC1
AC118755.2 LRRC42 ENSG00000274798 KLHL17 TXNDC2 ADPGK KITLG BCKDHB ENSG00000255585 SEL1L3 UTP3 Z97192.1 OAT ENSG00000272438 TRIM27 SOCS2 TVP23C ENSG00000250174 UQCC4 MRFAP1L1 BTNL9 LOC124901582 ESYT2 ITPR2 ZBTB45
TEX26 AC100791.2 AL158055.1 CRISPLD2 CHMP2A ENSG00000182912 PHLPP2 SCARNA13 TRAK1 ZNF143-AS1 TRAJ32 CTSS POLD2 LINC00609 EIF2S3 LOC101930276 ESYT1 AF129075.2 SPATA2L HDAC4 AC048383.1 RCN3 AC073359.2 ALKBH3 ENSG00000274637
TSSK6 EXOC8 CLEC14A AC004839.2 ENSG00000231841 ZNF502 MIR4473 ENSG00000183586 DIABLO AL669970.3 CD300LB CYB5D1 ENSG00000202360 ATF1 LOC124900446 AC004869.2 CTDSPL ENSG00000254537 PTPN18 GEMIN6 ENSG00000280187 TMEM182 PRKCZ-DT AL355802.3 ICAM3
ENSG00000272410 PLA2G12A VPS28 LETM1 WDPCP AL023806.1 RNU7-3P SDAD1P1 RFC4 JMJD7 C2CD3 CLTCL1 ENSG00000258657 LOC100129844 GRB10 SLC26A6 ATP6V0A2 LINC01134 LRRN1 ENSG00000254332 ENC1 APPL1 RNVU1-22 PARP16 COX16
SNORD3G ENSG00000257327 ZNF254 ATP4A SOX21 SIX2 OMP ENSG00000250249 PEX26 BPHL GPR37L1 MYBBP1A KPNA1 CRK TMTC1 ZBTB8A ABCA15P CCDC192 C10orf53 NOB1 AC009148.1 PSMD13 GAPDHP52 BIN2 PPM1J
AKAP19 ENSG00000225205 CORO2A ENSG00000228051 PPP2R2D CCNJ TIGD5 SNORA68B CHCT1 PSAT1 LOC105379340 VPS13C TRPA1 MRPS12 ENSG00000198923 AC092675.2 LOC100421116 DEDD2 SULF2 B4GALNT1 CYSLTR1 STX7 CASP4 TRRAP TTC12-DT
AL122034.1 PBX3 ITPKC CD274 NES PARP12 ADAP2 PPEF1 PTTG2 HSF2 SLITRK5 ENSG00000235371 TRMU CNTN2 PRRT4 MIR4727 GGTA1 HAUS7 AP5M1 KLHL5 KIF26B-AS1 SKAP1 AP002807.1 ASXL3 NLRP6
AC073569.3 MIR4678 MIS18A NOL6 SNORD121B ZC3HAV1L ABHD11 KXD1 COG6 TENT5C ITGB1-DT DDB1 ENSG00000225574 RNF167 EHMT2 ENSG00000258623 INO80D SQLE LOC105378798 TAF4 EFL1 SLIT3 COA3 PTBP2 KARS1P1
HSPE1-MOB4 PRR16 ENSG00000278531 ZNF257 UTP25 SH3GL2 AC034234.1 ATP11A BCAS1 F2 RPL34 GATC ENSG00000259826 CAMSAP2 MRPL28 RNU6-1137P CMIP MANBA ENSG00000248235 ENSG00000272068 TDP2 ATOSB ZNF653 AJAP1 KIAA1958
LCMT1-AS1 AMD1 ENSG00000270876 ENSG00000238199 LSAMP AL358472.4 YWHAQ NKX6-1 KIF18A TRA2B SNX21 ENSG00000247381 ANGPT1 PKHD1L1 LINC00426 KAT14 AC004471.1 LAPTM4B ENSG00000257920 COA5 IL17RB ENSG00000230201 ENSG00000200243 REX1BD MRPL20
MAP3K4 PGAM1 NAE1 RAP2C HLX XPO5 SPANXA1 YIPF5 DHRS7 AC021087.4 ASXL2 ENSG00000239941 ENSG00000249774 ENSG00000255508 CDK5R1 LOC105375483 RBM43 RPS9 AC243829.1 RAD51C AC145285.6 WIPF3 PIMREG SOX2-OT ENSG00000213985
SCRN2 ANKRD17-DT FCMR IFT81 PITPNA-AS1 ENSG00000230080 TRAJ25 ENSG00000279670 TAMALIN LOC124906195 LCP1 AC090206.1 OIP5 SLC37A4 HMGCL ENSG00000243686 DHRS4-AS1 ATF6-DT ALKBH7 NRARP TTC13 ILK RPS5P4 ABTB1 AP000345.2
SRSF10 FHDC1 C19orf12 AC006157.1 ARHGAP45 CARD10 ENSG00000227432 LINC01810 ENSG00000233952 TENM2 RNA5SP174 MTATP6P11 AP3S1P1 MYRFL LPCAT4 RN7SKP73 BLOC1S4 SLC50A1 RPE RBPMS RALGAPB LOC124900267 ENSG00000269755 MTLN ENSG00000242527
RN7SKP164 MIR99AHG HDAC4-AS1 AC018767.2 KCTD13 UAP1 ERCC6 CCDC137 CR1L DNAJA4 IDNK CNR1 LINC02846 ATP2B4 CMPK1 EXTL2 NUCB1-AS1 ENSG00000256514 CKAP2L LINC01503 ENSG00000243328 TLCD4 RPS15AP26 MTMR4 ENSG00000220666
KDM2B ENSG00000248334 C3orf38 ENSG00000236281 LOC105369147 SIGLEC8 OTULIN DEGS1 MARK2P13 CFLAR ZBED6 PDXDC2P IGFBP2 KCNJ3 ATRN AL139286.2 NAV1 SLC38A7 KCTD12 RNU6-369P SNX16 AC104985.2 NPEPPSP1 RAB11A CRTC1
KLRG2 ENSG00000256293 EFNA4-EFNA3 ENSG00000278582 AK7 CPLANE1 ICMT ATP2C1 APRG1 LINC01797 MIR130AHG ENSG00000224220 ENSG00000218274 SPIN2B ENSG00000226330 FAM117B SLC25A44 CEP85L ENSG00000255933 ENSG00000176700 ASB18 ENSG00000224458 PON2 ENSG00000227925 ENSG00000257037
ENSG00000234494 NKAIN4 ENSG00000280107 ENSG00000258595 RN7SL188P ENSG00000257135 GALNT2 DDR2 LINC01231 SLC38A3 PHF10 H1-9P LRP5 SLC22A4 TTBK2 ENSG00000196242 ENSG00000240050 5S_rRNA GPRC5C BNIP3L MIR3681HG SWI5 OLAH GSDMC KLHL21
ESAM AC087623.3 TMEM274P TBC1D22A JUN PHLDA1-AS1 TNFRSF6B VTRNA1-1 RNF150 IST1 HAMP WDR13 ENSG00000232455 AC108142.1 ASS1P14 THBD AC064836.3 ENSG00000271361 ENSG00000271159 RAB10 BUB3 PDPR2P SHTN1 SNRPC ENSG00000229666
FZD4-DT APEH DLX5 MPHOSPH10 TMEM167B-DT TP53I3 GALNT7-DT ENSG00000250068 KLHDC10 DROSHA GNAQ RPL27P6 IGBP1 ENSG00000257464 ENSG00000279243 TMEM121 NKTR ZNF470-DT CRACD NRG1 CADM1 B4GAT1 LCLAT1 AP002770.1 NIP7
HDLBP RNU6-7 ENSG00000234816 C12orf42 ZNF746 NT5C3A VSX1 NIM1K IGF2BP3 ENSG00000233797 KLRC1 ENSG00000278592 GRM2 AGRN JAKMIP1 GALR1 MIR203A PIEZO1 MC1R STIL BX088723.1 ATAD1 ENSG00000261299 TPRA1 ENSG00000256637
RPL26P23 ENSG00000260657 LLPH ATP5PBP8 ACIN1 ENSG00000258186 RRS1 UBD SYCP1 UBALD1 LOC105370969 UQCRC1 RBM48 MIR595 H3C9P ENSG00000278864 ENSG00000283590 AC127024.5 SSR4P1 GLRA3 RNF224 VAV3-AS1 SLC46A1 P3H2 SHANK1
DHRS4 IMMP2L CST6 HEIH SLC29A2 ESRG XK DCP1A LOC124902629 CD81-AS1 AL354836.1 AC110769.1 ABRAXAS1 ASGR2 MAPK8IP3 TBC1D16 MTND6P15 CEND1 GRHL1 PROM1 NEUID ENSG00000232046 AC022167.2 GSTO2 ENSG00000248245
LOC124900887 ENSG00000261635 AGBL5-AS1 AL356652.1 DNAJC19P2 SCARNA16 RCL1 MADD ENSG00000215546 AC136628.1 ENSG00000213236 ENSG00000234565 UNC93B1 TSPAN31 CYP26A1 DUSP18 TCF7L1 DDHD2 TRIM66 ENSG00000275625 ENSG00000279530 RASSF1 RNF170 PPP1R15A AOC1
ENSG00000274322 SLC9A3-OT1 ABCD4 ENSG00000259685 MAML3 C3orf18 RIDA NOC2L GYG1 PRUNE2 WDR25 MIR6128 CTNS SLC29A3 AC124301.1 MAZ AC021549.1 ANK3 HOMEZ TP53RK STMN3 AC098649.1 AC114316.1 INSM2 FAR2P1
TMEM246-AS1 TRIM9 ENSG00000230729 TCEA2 BMS1P1 NELL1 AC046195.2 LOC124904975 RGMA ADRA1A ENSG00000254333 AC068205.1 ENSG00000273674 MSL3P1 AC079070.1 ANP32A SERINC3 ENSG00000279045 CISD1 DEFB121 SLC35E4 BRD4 ENSG00000254013 AL683807.2 NOA1
FMNL2 ENSG00000200649 ENSG00000213078 RELN NPHP1 RAB3IP DPM1 AC093843.1 PPP1R13B-DT NTRK2 ENSG00000246250 SDHAF2 SFTA1P UBE2L6 FBF1 PHF2 ENSG00000280422 CHRM1 DLX1 LURAP1 AC129915.3 IFITM10 ENSG00000282864 ZDHHC20P2 ENSG00000244479
DCPH1 ZNF582-DT ENSG00000189372 TOX-DT ENSG00000205464 IMPA2 ETS1 LOC105371009 BTC PET100 IGHV1-46 PGP FTMT ENSG00000279299 PFDN5 LEMD2 STARD10 ENSG00000279551 AL031772.1 MDM4 SF3A3 AUTS2 PRP4K RSPH4A VBP1
MTATP6P22 FILIP1 MARCHF4 AC005323.2 RPLP0 TMEM131L LHFPL1 LZTS1 AL591503.1 FBXO17 PPP2R3B AKAP8 PAXBP1-AS1 UBE2I-AS1 ENSG00000259031 PEBP1 BCLAF1 ENSG00000277994 IFT88 MIR638 YPEL5 NFATC1 ENSG00000220204 RNY4 ENSG00000233367
ENSG00000235159 AL390195.1 ZGPAT KLF9 FSD1L KLF2 DVL2 AL391988.1 RPL7AP70 MMUT ELAC2 PPM1M ENSG00000226149 SLC9A2 ENSG00000280211 LRRC51 LOC107986277 PRICKLE2-DT KRTAP19-6 ZNF710-AS1 CALCP ULK3 ENSG00000271421 ENSG00000263958 AK3P4
RIC3-DT AC010336.6 GMIP ENSG00000238279 AP1B1 AC025165.5 RAMAC MIR4726 RSRP1 NSMCE1 MAPDA ENSG00000255639 LINC02118 MORF4L1 ENSG00000256377 ANGPTL1 ENSG00000166748 S100A12 ENSG00000237065 AC018653.3 CSTF3-DT MTERF1 IMPA1 HMCN2 NRSN1
FAM218A AC087392.3 PRDM8-AS1 DMRT1 MIR337 FOLR1 CDCA4 CPNE4 KCTD6 NUDT4 ZNF133 ENSG00000280571 LAMA1 AC012615.4 ENSG00000242791 RNU7-123P OTX2 PIWIL4-AS1 AC073050.1 TTC21A SFTA3 ZNF783 APOL2 ENSG00000228322 SHFL
FHL5 LOC100422549 SHE TPST1 FDXACB1 PID1 LINC02263 ENSG00000223487 PCBP1 RNU6-1055P ENSG00000279850 ATP2A2 LIMD2 SLC25A26 SGTB ENSG00000273167 AC007285.2 MIMS1 TMC5 KIAA2013 AGPAT5 PPP6C ANXA3 DRC10 SIKE1
RNU6-1270P WDR83 TBX20 AL109741.3 AC133644.2 DYNC1LI2-DT HTR1B HDAC2 PPARGC1B STMN2 ADGB-DT MATN1-AS1 RNA5SP532 ADAM12 CLRN1 ZHX3 ENSG00000239445 RASL11A USP28 CAMKMT VESTAR DNAJC22 EIPR1 GCSAML CEP350
ZNF300 AL121820.2 TP53INP1 RERG AL445490.1 PRSS2 NRGN AC027682.3 ARNT2 CTTNBP2NL FXR2 RPL27A TEX14BP AC079790.1 LOC107986822 ENSG00000232568 VCAN-AS1 RSPH14 UNC80 THPO AC013437.1 ENSG00000226435 TPRG1 RPL7P49 CEP104
ANKHD1-DT AKR7A2 USP27X-DT ENSG00000260443 THEMIS C1orf216 TSHB SELL LRAT CPOX NHERF1 ENSG00000274605 MMP24OS ENSG00000227097 TMEM198 ENSG00000234614 SKP1 DHRS11 MTCO3P46 SSPN ENSG00000255166 CPVL-AS1 HCST ARL3 ENSG00000242736
ENSG00000213406 AMN1-AS1 CCDC15 SNHG3 SCDAL JAGN1 TLX1NB YWHAH ADGRF1 LINC02381 IGHV3-60 LINC00506 AC120114.2 DNAI1 SLC25A14 MYCN ENSG00000248320 EEF1A1P25 MPC1 RFKP6 AL161747.2 PLOD3 LINC01829 SCLT1 SERPINB12
BICRA RPL39 MBD3L1 LSM5 PLXNB1 YTHDF2 AL391863.2 TTC16 PPP1R14A MROH2B ENSG00000279164 ATF6B ENSG00000187481 ASAP2 CCNH SAP30L-AS1 GH2 COL20A1 ANP32B B2M LINC02981 GCNT3 RCC1L SLC2A12 ZFAND3
MRPS28 ENSG00000226912 ZMYND19 RNA5SP19 ENSG00000225719 AC009522.1 DERA GATAD2A PPARA PRR15 MTND5P1 CYSRT1 RPS27AP6 SLED1 FARS2 ENSG00000268869 RNASEH1 MEIS1-AS2 TENT4A ZNF736P10Y AEBP1 CCNB1 FYRD1 LOC101929566 YBEY
AVPR1B SF3B6 AL353803.4 ENSG00000280369 DDX51 MIR3195 ENSG00000259010 SLC35D2 NDUFA8 TNFRSF11A LSG1 AIP PFDN6 CSTBP1 BMP4 AP005121.1 ATIC ENSG00000255439 CFAP91 COQ8B HTN1 AL450267.1 ACBD4 ENSG00000213393 METTL8
TFG DYRK3 AC068205.2 GALNTL6 TEX53 PLSCR4 TIPE3 ENSG00000280893 UPP1 RRP1 FYCO1 LINC00550 RPL7AP64 AC092653.1 RPL24 PDPN POMC KRIT1 AC068389.2 ENSG00000267737 ENSG00000259280 TESPA1 AC103591.3 PIN1-DT MIR3529
AC009948.3 MTND6P4 COL2A1 EFCAB12 AVPR1A LPAR2 CHUK POU4F3 ENSG00000249669 B9D1 ZMIZ1 MIR6126 PSPH AREL1 AC004803.1 ITGA2 ENSG00000227028 SLC35B4 AL121917.2 AL359532.1 SCGN PTOV1-AS1 ENSG00000246095 PAQR8 AC005972.3
ADRA1B CARD11-AS1 ZNF302 UNK RNU6ATAC19P RPL26P4 LOC100130612 ENSG00000235924 AC092944.1 ENSG00000237373 EDA HEPH AKAIN1 SCTR-AS1 SIPA1L3 FAS ENSG00000254692 ENSG00000214867 ACTL6A AL079343.1 YBX2 CREB1 QTGAL CDC14A COX7C
AL024474.2 TSC1 OR5AP1P PEBP4 SPECC1 ARHGAP22 AC011498.3 KLHL26 ENSG00000261730 ZBTB24 GNLY AL359397.1 RNU6-92P ENSG00000259215 ACTN1-DT PIH1D2 RN7SL774P ANP32BP1 ENSG00000259515 ENTPD2 PAPPA ENSG00000278144 TTC28-AS1 BNIPL AC092171.4
FZD1 SORCS3 RPL36P19 ENSG00000230122 PTHLH SOD2 UBL7-DT AGPAT1 MIRLET7IHG AC009118.1 MIR3912 LRIG3-DT RNA5SP90 ENSG00000232525 C9orf40 C1QTNF9B EIF2B3 ADSL GPR63 PRRT1 UNC79 KCNMB2 AC025244.1 MIR1246 ENSG00000214546
ZNF529 DLGAP2-AS1 ZNF773 DNM2 APOBEC3B-AS1 ENSG00000227163 ENSG00000267550 SPAG9 C20orf96 ENSG00000229182 ENSG00000226825 MIR4434 ANAPC5 BAP1 ENSG00000260018 PTGES3 ENSG00000277922 PCDHGC4 ENSG00000237959 SLC32A1 OR6X1 ZNF567 ZC3H14 ENSG00000250538 MIR191
SPICE1 INSYN2B PET117 LINC02900 MKRN2 LOC102723544 ARRB1 AFF4-DT ENSG00000205361 RPAP3 MAF AKIRIN2 SMAD1 PRDX2 SLC15A3 ENSG00000231366 LINC03036 A4GALT EML2 LOC101927702 ZDHHC21 LOC124904795 PTCD3 ENSG00000259228 MSH5
ENSG00000236080 F5 PSMD11 SMG7-AS1 AC007389.5 HMGA1 FAM186A PPIA AC144450.1 MACC1-AS1 ADGRA1 ZNRF3-AS1 SH3TC1 ENSG00000279631 BIRC2 BCAM IREB2 ENSG00000250684 NOL12 ENSG00000275613 CALCB RPS27AP4 PRPSAP1 ENSG00000217527 AC078795.3
MRPL17 CIMIP1 SNX33 LINC01602 STK24 DGAT2-DT GNPDA1 UQCC1 MMP25 TYMSP2 LRRC37A15P FMN1 ENSG00000278773 ENSG00000259356 FALEC TMC7 RPL12P25 LOC105371762 RNA5SP220 ENSG00000228283 UBE2D3P3 DGCR8 THAP1 CTU2 FAM227A
ENSG00000273129 ROCK1 ITPR1-DT LSM6 RTL8C BAAT ENSG00000205534 RNU6-1254P GPR39 AC012150.2 CYB561D2 AC005618.1 RNU6-681P ENSG00000219951 AKT1S1 USE1 NWD2 SRP14P2 PSMD1 ERN2 AP001046.1 DAZL P2RY6 SPTSSA TSHR
RAB6A RNU6-1148P PAWRP1 AL138694.1 ADAP1 BEX5 BMP5 ENSG00000267340 STOML2 NOC4L LOC101927822 CHAF1A AC008063.2 RNU2-19P MPST MKNK2P1 DCLK3 ENSG00000165121 DRC12 HBM PKD2L2 MUC3A ENSG00000271302 AC026950.2 PTPN21
TMEM219 SLFN13 RPL22L1 CAMSAP3 ENSG00000269549 IGLV1-47 ENSG00000232983 ENSG00000227016 NPLOC4 TMEM54 ARAP2 ADAMTSL4 PGAP1 ENSG00000269786 LOC102546299 PIP5K1C DCAF15 BMP2K MIR4487 ENSG00000238275 OPHN1 ENSG00000270992 ERC2 AL357033.3 ENSG00000282995
LSM14B HOXC5 KRT15 ENSG00000235166 OR51B8P LINC00632 SLC6A9 CCDC102B SEC23B ANKRD42 ENSG00000224431 ARL2-SNX15 YTHDF1 GATA3 PSMB7 ENSG00000266101 ENSG00000271443 AC020897.1 RABL6 OR5K2 ENSG00000245958 RNGTT AC008703.1 WASF2 TM4SF1
TTLL4 KLHL42 DDX39B-AS1 ENSG00000256632 MIR4287 RN7SL166P BRDT ENSG00000226810 LRRC52-AS1 ZNF623 AL355482.1 MAU2 FAM221B TMEM236 NBPF21P SCAI MLST8 ENSG00000270980 ECRG4 EMP3 IRS1 EFCC1 TNFRSF9 YAE1-DT XPO4
ACTR6 SORBS1 LL22NC01-81G9.3 USP35 ZNF92 ENSG00000215004 ZMYM4 MARK3 RNF138 SRXN1 SNHG5 LINC02074 AP001496.1 COMMD2 SS18 MDK SPART TMTC4 LINC02165 LINC01551 AGO3 TIGD1 ENSG00000228348 PAK1IP1 AC112198.3
LRRC27 ZNF230-DT TMEM144 STRAP ENSG00000259424 ENSG00000278908 TPK1 MUL1 AKT3 ZDHHC7 SBF2 ENSG00000259339 PDIA5 AC078906.1 PRSS29P NETO2 RFTN2 ENSG00000282278 ATOSA SOX4 DAGLB ACHE ENSG00000259843 TRNT1 AGT
COQ10A HNRNPC MT-ND6 UBA6 LINC00347 ZNF30 ENSG00000235911 KANSL1-AS1 ENSG00000254427 AC092756.1 PSMC1P5 PPP3CA SERPINB6 RNA5SP435 MRPS18C IDH1-AS1 RDH13 MRPL40 MYL12-AS1 HSD17B8 ENSG00000248651 ENSG00000278969 SENP1 SLC25A23 ENSG00000275406
AC008525.2 ENSG00000243696 UBR2 ACSL4 FGF7 FUOM ENSG00000279087 CABCOCO1 SGCZ TSPAN14 LOC124900375 ENSG00000231703 ENSG00000214369 RNU6-810P TACC3 R3HDM4 CCT5P2 CDC26 PIERCE1 ZFP36 ENSG00000282199 ENSG00000225640 PTPRE ZNF558 RNF20
GLIPR1 CRTC2 NT5DC2 ENSG00000228124 AC008494.3 DHRS7C RREB1 CD37 CTSH VLDLR-AS1 MIR4754 SCUBE1-AS1 C1S CCAR2 LOC403312 ENSG00000272081 OSM LINC03235 AC008686.1 ENSG00000258578 CXorf58 LINC00485 SCAMP2 SKP2 EN2
CTNNAL1 ICAM4 ENSG00000235013 B3GNT4 ZXDC C3orf70 TRAV36DV7 GABBR1 ENSG00000264527 WASL ENSG00000253917 FOXL2 LINC00853 DPF1 ENSG00000239351 ENSG00000243915 COX11 CASP9 ENSG00000264311 ZDHHC15 CPNE1 ZBTB11 LOC124904382 IRF2-DT IL5
ENSG00000213160 AC078850.2 KPNA5 FAM20A TBCCD1 TXNDC16 ENSG00000274740 MTOR LOC105373175 FHL1 MIR3187 MIR5739 CA12 LHX3 PGGT1B CCDC180 ARMCX2 SCN9A FAM149A IRAK3 WWC2 BBC3 CATIP-AS1 AL109811.4 ENSG00000256779
RTN4IP1 TULP2 AL731577.2 TCP11 LOC124904048 MALRD1 ENSG00000253560 MATN4 RMRP AP001160.2 ADD3 TINAGL1 FAT4 TTC19 ENSG00000253760 ENSG00000260219 AC068831.6 HYI LOC100287856 FARSA-AS1 ELFN2 PGLYRP4 TAFA1 RNA5SP269 ENTPD1-AS1
MIR448 YWHAG MAN2C1 PIK3R6 RPL12 CDO1 SLC26A5 MIR550A1 CARD14 NRN1 PRDX4 TEAD2 IFI27L1 OR2W6P LINC01271 KIAA0040 GCLM SEC61G RAMP2-AS1 ALG10 AC012435.3 LINC01285 MIR6801 JTB-DT ENSG00000181222
KCNIP2-AS1 ENSG00000250385 PLEKHA4 ISY1 XRRA1 WHRN P4HA3 ENSG00000224816 AC068196.1 ENSG00000204791 ENSG00000259374 ANKRD37 BBX SMAD9 RPS3AP44 FAM110B DDX11L5 TCTA GTF2A2 ENSG00000259130 AC022509.4 RAB42 TATDN1 SOWAHB LOC283038
